# Cardiovascular Diseases

Organism: Rattus norvegicus
Source: miEAA, miRWalk Diseases mature

microRNAs (1):
rno-miR-1-3p
